Organism: Drosophila melanogaster
Source: FlyEnrichr library Anatomy GeneRIF Predicted zscore
Set type: genes predicted for the term from their co-expression with genes already linked to it

Genes (21):
- shg (shotgun)
- kkv (krotzkopf verkehrt)
- Cirl (Calcium-independent receptor for alpha-latrotoxin)
- mirr (mirror)
- drl (derailed)
- gukh (GUK-holder)
- Inx2 (Innexin 2)
- noc (no ocelli)
- salm (spalt major)
- ed (echinoid)
- ds (dachsous)
- Egfr (Epidermal growth factor receptor)
- hh (hedgehog)
- knk (knickkopf)
- sano (serrano)
- wg (wingless)
- hbs (hibris)
- crb (crumbs)
- hth (homothorax)
- Inx3 (Innexin 3)
- B-H1 (BarH1)

Gene list: leg
